Interleukin-2 family signaling
Rattus norvegicus, Reactome, Enrichment Map gene sets

Identifier: R-RNO-451927.1
Note: members projected from human orthologs

Genes (38):
Csf2 Csf2rb Gab2 Grb2 Il15 Il15ra Il2 Il21 Il21r Il2ra Il2rb Il3 Il3ra Il5 Il9 Il9r Inpp5d Inppl1 Jak1 Jak2 Jak3 Lck Pik3ca Pik3cb Pik3cd
Pik3r1 Pik3r2 Pik3r3 Ptk2b Ptpn6 Shc1 Sos1 Sos2 Stat1 Stat3 Stat5a Stat5b Syk
